Usher syndrome type 1
Rattus norvegicus, Rat Genome Database disease ontology annotations

An Usher syndrome characterized by profound congenital deafness, vestibular dysfunction and early development of retinitis pigmentosa.

Identifier: DOID:0110826
Synonyms: US1; USH1; Usher Syndrome, Type I
Parent terms: is a Usher syndrome
Child terms with annotated genes: Usher syndrome type 1B (2); Usher syndrome type 1C (1); Usher syndrome type 1D (3); Usher syndrome type 1F (2); Usher syndrome type 1G (2); Usher Syndrome Type 1M (1)
Evidence codes: ISO sequence orthology; ISS sequence or structural similarity

Genes annotated directly (7):
- Ush1c (USH1 protein network component harmonin): ISO from ClinVar PMID:10973247; ISO PMID:17407589; ISO PMID:21487335 | onset, ISO PMID:23251578
- Cdh23 (cadherin-related 23): ISO from ClinVar PMID:11090341
- Myo7a (myosin VIIA): ISO from ClinVar PMID:10094549; ISO PMID:15592175; ISS from MouseDO
- Espn (espin): ISO from ClinVar PMID:29572253
- Ush1g (USH1 protein network component sans): ISO from ClinVar PMID:11941484
- Adgrv1 (adhesion G protein-coupled receptor V1): ISO from ClinVar PMID:21569298
- Pcdh15 (protocadherin related 15): ISO from ClinVar PMID:15660226

Further genes annotated to more specific terms (2):
Psap, Zfhx4
